Human papillomavirus 122 regulatory protein E2 (gene: E2)
Homo sapiens, Enrichr library Virus-Host PPI P-HIPSTer 2020

Set type: human proteins that interact, or are predicted to interact, with a virus or viral protein
Resource: http://phipster.org/

Genes (35):
YWHAQ CBX5 YWHAE RBL2 VCPIP1 CSNK2A1 DIAPH1 STAT1 EZR CDK2 ATM SFN CTNNB1 LRRK2 STAT3 HSP90AA1 YWHAH ARHGEF4 ENAH YWHAZ CD8A ESR1 GRB2 FN1 RBL1
SRPK2 SRC RB1 BAG3 PFAS BRCA1 GSK3B YWHAG FASLG YWHAB
